PMC2888634__F4
Homo sapiens, Harmonizome dataset PFOCR Pathway Figure Associations 2024

Drug-induced DNA damage may be repaired by various DNA repair pathways, or apoptosis may be triggered as a result of attempted repair of platinum-induced damage by the Mismatch Repair pathway (Pathway Figure Optical Character Recognition, )

Study: PMC2888634
Link: https://pfocr.wikipathways.org/figures/PMC2888634__F4.html
Set type: pathway
Association: protein-pathway associations extracted from figures in published literature
Measurement: association by literature curation

Genes (15):
- XRCC2 (X-ray repair cross complementing 2)
- XPA (XPA, DNA damage recognition and repair factor)
- ERCC1 (ERCC excision repair 1, endonuclease non-catalytic subunit)
- DHFR (dihydrofolate reductase)
- RAD23A (RAD23 nucleotide excision repair protein A)
- RRM1 (ribonucleotide reductase catalytic subunit M1)
- NPRL2 (NPR2 like, GATOR1 complex subunit)
- HDAC6 (histone deacetylase 6)
- FHIT (fragile histidine triad diadenosine triphosphatase)
- BRCA1 (BRCA1 DNA repair associated)
- FANCD2 (FA complementation group D2)
- XRCC1 (X-ray repair cross complementing 1)
- EME1 (essential meiotic structure-specific endonuclease 1)
- XPC (XPC complex subunit, DNA damage recognition and repair factor)
- RAD51 (RAD51 recombinase)
